Organism: Homo sapiens
Source: Orphanet rare diseases and associated genes

Associated genes (1):
- HBB: disease-causing germline mutation(s), PMID:21886666

Disease: Hemoglobin C disease
Hemoglobin C disease (HbC) is a hemoglobinopathy characterized by production of abnormal variant hemoglobin known as hemoglobin C, with no or mild clinical manifestations (hemolytic anemia).
Identifier: ORPHA:2132
Parent terms: is a Genetic hemoglobinopathy; is a Hemoglobinopathy
